Organism: Macaca mulatta
Source: Gene Ontology annotations
Aspect: molecular function
Evidence codes: IBA biological aspect of ancestor; IEA electronic annotation

Genes annotated directly (1):
- MOGAT2: enables, IBA

Genes annotated directly: enables, IBA; IEA (4):
MOGAT3, MOGAT1, DGAT2, DGAT1

GO term: diacylglycerol O-acyltransferase activity
Catalysis of the reaction: acyl-CoA + 1,2-diacylglycerol = CoA + triacylglycerol.
Identifier: GO:0004144
Parent terms: is a acylglycerol O-acyltransferase activity
